# regulation of synaptic plasticity (GO:0048167)

Organism: Danio rerio
Source: FishEnrichr library GO Biological Process GeneRIF Predicted zscore
Set type: genes predicted for the term from their co-expression with genes already linked to it

Genes (73):
cdt1, carm1, mapk8ip3, nanog, rad21a, havcr1, cntn1b, cers2b, sae1, lama1, uhrf1, ttk, kdm2aa, acvr1l, nucleolin, hdac1, smad5, tardbp, med24, cdc25b, snai1a, vangl2, pou5f3, ndrg4, wnt8a,
smarcc1a, etv4, lamb1a, alcamb, ewsr1a, atp6v1b2b, ncaph, fzd2, esco2, actl6a, ctnnb1, gspt1l, gpr183a, elavl1a, slc16a1b, nolc1, ddx39ab, ror2, eftud2, chd8, snap25a, chd7, ccdc136b, kif1b, wee1,
hcfc1a, kctd12.1, ctcf, ifi30a, mpeg1.1, tcf7l1a, pias4a, anln, adar, med14, nusap1, eomesa, prpf8, plrg1, cad, fzd7a, rac1a, sppl3, canx, smarca4a, ctnnb2, cyp2aa9, dld
